Organism: Rattus norvegicus
Source: Gene Ontology annotations
Aspect: cellular component
Evidence codes: IEA electronic annotation; ISO sequence orthology

Genes annotated directly (3):
- Rbpj (recombination signal binding protein for immunoglobulin kappa J region): part of, ISO
- Notch1 (notch receptor 1): part of, IEA; ISO
- Maml1 (mastermind-like transcriptional coactivator 1): part of, IEA; ISO

GO term: CSL-Notch-Mastermind transcription factor complex
A DNA-binding transcription factor complex consisting of CSL and mastermind proteins in complex with the cleaved, intracellular domain of Notch. It is required for both repression and activation of Notch target genes.
Identifier: GO:1990433
Synonyms: CSL-NotchIC-MASTERMIND complex
Parent terms: is a RNA polymerase II transcription regulator complex
